Organism: Sus scrofa
Source: Gene Ontology annotations
Aspect: biological process
Evidence codes: IEA electronic annotation; ISS sequence or structural similarity

Genes annotated directly (1):
- SOX4 (SRY-box transcription factor 4): involved in, ISS; IEA

Genes annotated directly: involved in, IEA (5):
- BMP2 (bone morphogenetic protein 2)
- BMP7 (bone morphogenetic protein 7)
- PRICKLE1 (prickle planar cell polarity protein 1)
- SMAD2 (SMAD family member 2)
- TEAD2 (TEA domain transcription factor 2)

Further genes annotated to more specific terms (92):
- ACTA1 (actin alpha 1, skeletal muscle)
- ADAMTS5 (ADAM metallopeptidase with thrombospondin type 1 motif 5)
- AKNA (AT-hook transcription factor)
- AMH (anti-Mullerian hormone)
- APLNR (apelin receptor)
- CDC42 (cell division cycle 42)
- CDH2 (cadherin 2)
- CHRD (chordin)
- CORO1C (coronin 1C)
- CUL7 (cullin 7)
- DCHS1 (dachsous cadherin-related 1)
- DLG5 (discs large MAGUK scaffold protein 5)
- EDN1 (endothelin 1)
- EDNRA (endothelin receptor type A)
- ENG (endoglin)
- EPB41L5 (erythrocyte membrane protein band 4.1 like 5)
- ERBB4 (erb-b2 receptor tyrosine kinase 4)
- FGFR1 (fibroblast growth factor receptor 1)
- FN1 (fibronectin 1)
- FOXC1 (forkhead box C1)
- FOXD1 (forkhead box D1)
- FOXF1 (forkhead box F1)
- FRZB (frizzled related protein)
- GATA4 (GATA binding protein 4)
- GATA5 (GATA binding protein 5)
- GFAP (glial fibrillary acidic protein)
- GSC (goosecoid homeobox)
- HAND2 (heart and neural crest derivatives expressed 2)
- HAS2 (hyaluronan synthase 2)
- HEY2 (hes related family bHLH transcription factor with YRPW motif 2)
- HEYL (hes related family bHLH transcription factor with YRPW motif like)
- HIF1A (hypoxia inducible factor 1 subunit alpha)
- HMGA2 (high mobility group AT-hook 2)
- HTR2B (5-hydroxytryptamine receptor 2B)
- ISL1 (ISL LIM homeobox 1)
- JAG1 (jagged canonical Notch ligand 1)
- KBTBD8 (kelch repeat and BTB domain containing 8)
- KLHL12 (kelch like family member 12)
- LOXL2 (lysyl oxidase like 2)
- LOXL3 (lysyl oxidase like 3)
- LRP6 (LDL receptor related protein 6)
- MEF2C (myocyte enhancer factor 2C)
- MEOX1
- MESP1 (mesoderm posterior bHLH transcription factor 1)
- MSX1 (msh homeobox 1)
- NODAL (nodal growth differentiation factor)
- NOLC1 (nucleolar and coiled-body phosphoprotein 1)
- NOTCH1 (notch receptor 1)
- NOTCH4 (notch receptor 4)
- NRP1 (neuropilin 1)
- NRP2 (neuropilin 2)
- OSR1 (odd-skipped related transcription factor 1)
- OTUD5 (OTU deubiquitinase 5)
- PAX1 (paired box 1)
- PHACTR4 (phosphatase and actin regulator 4)
- PHOX2B (paired like homeobox 2B)
- PITX2 (paired like homeodomain 2)
- RADIL (Rap associating with DIL domain)
- ROBO2 (roundabout guidance receptor 2)
- SACK1D (scaffolding CK1 anchoring protein D)
- SEMA3A (semaphorin 3A)
- SEMA3C (semaphorin 3C)
- SEMA3D (semaphorin 3D)
- SEMA3F (semaphorin 3F)
- SFRP2 (secreted frizzled related protein 2)
- SHH (sonic hedgehog signaling molecule)
- SIX2 (SIX homeobox 2)
- SIX4 (SIX homeobox 4)
- SLC39A10 (solute carrier family 39 member 10)
- SMAD4 (SMAD family member 4)
- SMO (smoothened, frizzled class receptor)
- SNAI1 (snail family transcriptional repressor 1)
- SNAI2 (snail family transcriptional repressor 2)
- SOX10 (SRY-box transcription factor 10)
- SOX8 (SRY-box transcription factor 8)
- SOX9 (SRY-box transcription factor 9)
- SP6 (Sp6 transcription factor)
- STAT1 (signal transducer and activator of transcription 1)
- TAF10 (TATA-box binding protein associated factor 10)
- TBX20 (T-box transcription factor 20)
- TCF21 (transcription factor 21)
- TCOF1 (treacle ribosome biogenesis factor 1)
- TGFB1 (transforming growth factor beta 1)
- TGFB2 (transforming growth factor beta 2)
- TGFBR1 (transforming growth factor beta receptor 1)
- TGFBR3 (transforming growth factor beta receptor 3)
- TGFBR3L (transforming growth factor beta receptor 3 like)
- TRIM28 (tripartite motif containing 28)
- WNT11 (Wnt family member 11)
- WNT5A (Wnt family member 5A)
- WT1 (WT1 transcription factor)
- ZFP64 (ZFP64 zinc finger protein)

GO term: mesenchyme development
The process whose specific outcome is the progression of a mesenchymal tissue over time, from its formation to the mature structure. A mesenchymal tissue is made up of loosely packed stellate cells.
Identifier: GO:0060485
Synonyms: mesenchymal development
Parent terms: is a tissue development; is a animal gross anatomical part developmental process; part of animal organ development
Child terms with annotated genes: endocardial cushion development (19); gonadal mesoderm development (1); paraxial mesoderm development (1); lateral mesoderm development (6); mesenchymal cell differentiation (72); lung-associated mesenchyme development (1); sclerotome development (3); kidney mesenchyme development (10); mesenchyme morphogenesis (20)
